# regulation of heart rate (GO:0002027)

Organism: Drosophila melanogaster
Source: FlyEnrichr library GO Biological Process GeneRIF Predicted zscore
Set type: genes predicted for the term from their co-expression with genes already linked to it

Genes (90):
dan, JMJD6, fu, grau, smo, O-fut1, Cbp80, borr, Kdm4A, Nrt, Uba2, M1BP, Rcc1, mtTFB2, cN-IIIB, pbl, DNaseII, egg, cact, twi, csul, up, neur, Bub3, Doc2,
Hel25E, Atg9, Lac, Su(fu), modSP, Stim, eIF3e, Gcn5, Prx3, tld, Su(var)3-9, kuk, SCOT, sals, danr, spo, Aps, Mtpalpha, gammaTub23C, Drice, Grip75, tgo, hpo, Septin5, mTTF,
Gen, Caf1-55, atms, Idgf4, Vps35, MRG15, Panx, Rcd5, CSN1b, Kap-alpha3, Snr1, wls, glo, Scsalpha1, Tm1, Cul1, Act88F, GluRIIA, Catsup, fln, Ctps, Spt6, ea, wupA, Doc1,
HnRNP-K, pea, Actn, Cdc6, HDAC3, Fpps, Idgf6, CSN3, thoc5, CSN6, ash2, mio, Ref1, Prp19, Pax
